Organism: Caenorhabditis elegans
Source: WormEnrichr library Coexpression Predicted GO Cellular Component 2018
Set type: genes predicted for the term from their co-expression with genes already linked to it

Genes (147):
- acaa-2 (3-ketoacyl-CoA thiolase, mitochondrial)
- act-3 (Actin-3)
- act-5 (Actin)
- adk-1 (Adenosine kinase)
- anmt-2 (Nicotinamide N-methyltransferase)
- asg-1 (putative ATP synthase subunit g 1, mitochondrial)
- asg-2 (putative ATP synthase subunit g 2, mitochondrial)
- atp-5 (ATP synthase subunit d, mitochondrial)
- bckd-1B (2-oxoisovalerate dehydrogenase subunit beta, mitochondrial)
- C07D8.6 (NADP-dependent oxidoreductase domain-containing protein)
- C14B9.10 (Complex III subunit 9)
- C16A3.5 (NADH dehydrogenase)
- C34C12.8 (GrpE protein homolog, mitochondrial)
- C45E5.1 (Glycerol-3-phosphate phosphatase)
- cox-4 (Cytochrome c oxidase subunit 4)
- cox-5A (Cytochrome c oxidase subunit 5A, mitochondrial)
- cox-6A (Cytochrome c oxidase subunit 6A, mitochondrial)
- cox-7C (Cytochrome c oxidase polypeptide VIIc)
- cpr-5 (Cathepsin B-like cysteine proteinase 5)
- cri-3 (Conserved regulator of innate immunity protein 3)
- ctsa-3.1 (Serine carboxypeptidase ctsa-3.1)
- cyc-1 (Cytochrome c domain-containing protein)
- cyc-2.1 (Cytochrome c 2.1)
- cyn-1 (Peptidyl-prolyl cis-trans isomerase 1)
- cyn-3 (Peptidyl-prolyl cis-trans isomerase 3)
- cytb-5.1 (Cytochrome b5)
- dbt-1 (Lipoamide acyltransferase component of branched-chain alpha-keto acid dehydrogenase complex, mitochondrial)
- dlc-1 (Dynein light chain 1, cytoplasmic)
- dss-1 (putative 26S proteasome complex subunit dss-1)
- ech-5 (Enoyl-CoA hydratase, mitochondrial)
- eif-3.E (Eukaryotic translation initiation factor 3 subunit E)
- eif-3.H (Eukaryotic translation initiation factor 3 subunit H)
- elo-1 (Long chain fatty acid elongase 1)
- elo-2 (Long chain fatty acid elongase 2)
- erd-2.2 (ER lumen protein-retaining receptor erd-2.2)
- etfa-1 (putative electron transfer flavoprotein subunit alpha, mitochondrial)
- etfb-1 (Electron transfer flavoprotein subunit beta)
- exc-15 (NADP-dependent oxidoreductase domain-containing protein)
- F01G4.6 (Phosphate carrier protein, mitochondrial)
- F08F8.7 (Ribulose-phosphate 3-epimerase)
- F40A3.3 (Phosphatidylethanolamine-binding protein;Phosphatidylethanolamine-binding protein homolog F40A3.3)
- F45H10.2 (Cytochrome b-c1 complex subunit 8)
- F54A3.5 (MICOS complex subunit Mic10)
- F56B3.11 (Mitochondrial import inner membrane translocase subunit Tim21;TIM21-like protein, mitochondrial)
- F58F12.1 (ATP synthase subunit delta, mitochondrial)
- gas-1 (putative NADH dehydrogenase)
- gcst-1 (Aminomethyltransferase)
- got-1.2 (Aspartate aminotransferase, cytoplasmic)
- got-2.2 (Aspartate aminotransferase)
- gpd-2 (Glyceraldehyde-3-phosphate dehydrogenase 2)
- gta-1 (putative 4-aminobutyrate aminotransferase, mitochondrial)
- haf-9 (ABC-type antigen peptide transporter)
- har-1 (Hemiasterlin resistant protein 1)
- hpo-8 (Very-long-chain (3R)-3-hydroxyacyl-CoA dehydratase hpo-8)
- idha-1 (putative isocitrate dehydrogenase)
- immt-1 (MICOS complex subunit MIC60-1)
- isp-1 (Cytochrome b-c1 complex subunit Rieske, mitochondrial)
- kat-1 (Acetyl-CoA acetyltransferase homolog, mitochondrial)
- kdp-1 (KASH (Klarsicht/ANC-1/Syne Homology) Domain Protein)
- ldp-1 (Lipid droplet localized protein)
- lpd-5 (NADH dehydrogenase)
- mai-2 (ATPase inhibitor mai-2, mitochondrial)
- mbf-1 (HTH cro/C1-type domain-containing protein)
- mdh-1 (Malate dehydrogenase, cytoplasmic)
- mdh-2 (Malate dehydrogenase, mitochondrial)
- mev-1 (Succinate dehydrogenase cytochrome b560 subunit, mitochondrial)
- moma-1 (MICOS complex subunit MIC27)
- mpc-1 (putative mitochondrial pyruvate carrier 1)
- mpc-2 (putative mitochondrial pyruvate carrier 2)
- mrpl-11 (Large ribosomal subunit protein uL11m)
- mrpl-37 (Large ribosomal subunit protein mL37)
- mrpl-41 (Large ribosomal subunit protein mL41)
- mrps-25 (Small ribosomal subunit protein mS25)
- mtss-1 (Single-stranded DNA-binding protein, mitochondrial)
- ndab-1 (Acyl carrier protein)
- ndab-2 (Acyl carrier protein)
- ndua-12 (putative NADH dehydrogenase)
- ndua-2 (NADH dehydrogenase)
- ndua-5 (putative NADH dehydrogenase)
- ndua-7 (NADH dehydrogenase)
- ndua-8 (NADH dehydrogenase)
- ndub-2 (putative NADH dehydrogenase)
- ndub-3 (NADH dehydrogenase)
- ndub-5 (NADH dehydrogenase)
- ndub-8 (NADH dehydrogenase)
- nduf-5 (NADH dehydrogenase)
- nduf-6 (putative NADH dehydrogenase)
- nduf-7 (putative NADH dehydrogenase)
- nduf-9 (NADH dehydrogenase)
- ndus-8 (putative NADH dehydrogenase)
- nduv-2 (putative NADH dehydrogenase)
- ned-8 (Ubiquitin-like protein NEDD8)
- nuo-2 (NADH dehydrogenase)
- nuo-6 (NADH dehydrogenase)
- otub-1 (Ubiquitin thioesterase otubain-like)
- pas-1 (Proteasome subunit alpha type-6)
- pas-2 (Proteasome subunit alpha type-2)
- pas-7 (Proteasome subunit alpha type-3)
- pbs-2 (Proteasome subunit beta)
- pbs-4 (Proteasome subunit beta type-2)
- pbs-5 (Proteasome subunit pbs-5)
- pdha-1 (Pyruvate dehydrogenase E1 component subunit alpha;putative pyruvate dehydrogenase E1 component subunit alpha, mitochondrial)
- pdhb-1 (Pyruvate dehydrogenase E1 component subunit beta, mitochondrial)
- pgk-1 (putative phosphoglycerate kinase)
- phb-2 (Mitochondrial prohibitin complex protein 2)
- pho-1 (Intestinal acid phosphatase)
- prdx-2 (Peroxiredoxin prdx-2)
- psme-3 (Proteasome activator PA28 C-terminal domain-containing protein;Proteasome activator complex subunit 3)
- R102.4 (Aromatic amino acid beta-eliminating lyase/threonine aldolase domain-containing protein;Beta_elim_lyase domain-containing protein)
- rbx-1 (RING-box protein 1)
- rhr-1 (Ammonium transporter AmtB-like domain-containing protein)
- rpb-10 (DNA-directed RNA polymerases I, II, and III subunit RPABC5)
- rpb-8 (putative DNA-directed RNA polymerases I, II, and III subunit RPABC3)
- sdha-1 (Succinate dehydrogenase)
- sdhd-1 (Putative succinate dehydrogenase)
- sel-9 (Suppressor/enhancer of lin-12 protein 9)
- snr-3 (Sm domain-containing protein;putative small nuclear ribonucleoprotein Sm D1)
- snr-4 (putative small nuclear ribonucleoprotein Sm D2)
- snu-13 (Small nuclear ribonucleoprotein associated homolog 13)
- sod-1 (Superoxide dismutase)
- sod-2 (Superoxide dismutase)
- spcs-2 (Signal peptidase complex subunit 2)
- suca-1 (Succinate--CoA ligase)
- sucl-2 (Succinate--CoA ligase)
- T02H6.11 (Cytochrome b-c1 complex subunit 7)
- T27E9.2 (Cytochrome b-c1 complex subunit 6)
- taco-1 (Transcriptional regulatory protein)
- tba-4 (Tubulin alpha chain)
- timm-17B.1 (putative mitochondrial import inner membrane translocase subunit tim-17B.1)
- timm-23 (Mitochondrial import inner membrane translocase subunit TIM23)
- tmed-4 (GOLD domain-containing protein)
- tomm-20 (Mitochondrial import receptor subunit TOM20 homolog)
- tpi-1 (Triosephosphate isomerase)
- trx-2 (Thioredoxin;putative thioredoxin-2)
- tspo-1 (TspO/MBR family protein)
- txdc-17 (Thioredoxin domain-containing protein 17)
- ucr-1 (Cytochrome b-c1 complex subunit 1, mitochondrial;Peptidase M16 C-terminal domain-containing protein)
- ucr-11 (Cytochrome b-c1 complex subunit 10)
- vha-1 (V-type proton ATPase 16 kDa proteolipid subunit c 1)
- vha-17 (V-type proton ATPase subunit e)
- vha-4 (V-type proton ATPase 21 kDa proteolipid subunit c'')
- W04C9.2 (MICOS complex subunit MIC13)
- Y22D7AL.10 (10 kDa heat shock protein, mitochondrial)
- Y39G8B.1 (NADP-dependent oxidoreductase domain-containing protein)
- Y47D3A.21 (Density-regulated protein homolog)
- Y57E12AL.6 (uncharacterized protein)
- Y82E9BR.3 (ATP synthase c subunit)

Set: mitochondrial proton-transporting ATP synthase complex, coupling factor F(o) (GO:0000276)
